# hydrolase activity, acting on ester bonds

Organism: Candida albicans SC5314
Source: Gene Ontology annotations
Aspect: molecular function
Evidence codes: IBA biological aspect of ancestor; IEA electronic annotation

Catalysis of the hydrolysis of any ester bond.

Genes annotated directly (3):
- CAALFM_C307450CA (putative endodeoxyribonuclease): enables, IEA
- CAALFM_CR01550CA (3'-5'-exodeoxyribonuclease): enables, IEA
- CAALFM_CR04560CA (multifunctional nuclease): enables, IEA

Genes annotated directly: enables, IBA (4):
CAALFM_C502320CA, CAALFM_C503460CA, CAALFM_CR03540WA, IAH1

Further genes annotated to more specific terms (256):
ACH1, AGO1, ALA1, APN1, APN2, ASM3, ATG15, AYR1, AYR2, BST1, C3_03130C_A, CAALFM_C100470CA, CAALFM_C100520WA, CAALFM_C101400CA, CAALFM_C102320CA, CAALFM_C102390WA, CAALFM_C103430WA, CAALFM_C104640WA, CAALFM_C104800CA, CAALFM_C105400CA, CAALFM_C106800WA, CAALFM_C107090CA, CAALFM_C108240CA, CAALFM_C108780WA, CAALFM_C108820CA,
CAALFM_C108860CA, CAALFM_C109070WA, CAALFM_C109980CA, CAALFM_C110690WA, CAALFM_C112170CA, CAALFM_C112240CA, CAALFM_C112350WA, CAALFM_C112440WA, CAALFM_C112480WA, CAALFM_C112610WA, CAALFM_C200690WA, CAALFM_C200740CA, CAALFM_C201860CA, CAALFM_C201910WA, CAALFM_C201920CA, CAALFM_C202290CA, CAALFM_C202820CA, CAALFM_C203140CA, CAALFM_C203780CA, CAALFM_C204830WA, CAALFM_C205960CA, CAALFM_C205980CA, CAALFM_C205990CA, CAALFM_C206230WA, CAALFM_C207140WA,
CAALFM_C207410WA, CAALFM_C207420WA, CAALFM_C207440CA, CAALFM_C207790CA, CAALFM_C207920WA, CAALFM_C208690CA, CAALFM_C209250WA, CAALFM_C209970CA, CAALFM_C300300WA, CAALFM_C300420WA, CAALFM_C300570CA, CAALFM_C300890CA, CAALFM_C301510WA, CAALFM_C302360CA, CAALFM_C302750WA, CAALFM_C302880WA, CAALFM_C303860WA, CAALFM_C304350CA, CAALFM_C304650WA, CAALFM_C306920WA, CAALFM_C307430WA, CAALFM_C307460WA, CAALFM_C400530CA, CAALFM_C400580WA, CAALFM_C400700CA,
CAALFM_C400740WA, CAALFM_C400850CA, CAALFM_C400950CA, CAALFM_C401300WA, CAALFM_C402170CA, CAALFM_C404140WA, CAALFM_C404160WA, CAALFM_C404670CA, CAALFM_C500230CA, CAALFM_C500280CA, CAALFM_C500530WA, CAALFM_C500750CA, CAALFM_C502220CA, CAALFM_C502400WA, CAALFM_C503030WA, CAALFM_C503930CA, CAALFM_C504360CA, CAALFM_C505000CA, CAALFM_C600230WA, CAALFM_C600490WA, CAALFM_C600540WA, CAALFM_C600700CA, CAALFM_C601340CA, CAALFM_C601550CA, CAALFM_C602420WA,
CAALFM_C602580WA, CAALFM_C602880WA, CAALFM_C603040CA, CAALFM_C603260WA, CAALFM_C700840CA, CAALFM_C702140WA, CAALFM_C703400CA, CAALFM_C703500WA, CAALFM_C703650WA, CAALFM_C703660CA, CAALFM_C704090CA, CAALFM_CR01570WA, CAALFM_CR02060WA, CAALFM_CR03020CA, CAALFM_CR03400WA, CAALFM_CR05010WA, CAALFM_CR05160CA, CAALFM_CR06690CA, CAALFM_CR08300CA, CAALFM_CR08550WA, CAALFM_CR09670CA, CAALFM_CR10200WA, CAALFM_CR10500CA, CCE1, CCR4,
CDC14, CDC60, CDL1, CET1, CGR1, CMP1, CPP1, CWH8, DBR1, DCR1, DEM1, DNA2, DOA1, DOG1, DPP1, DPP2, DPP3, DTD2, EHD3, EHT1, EXO1, FBP1, FGR22, GDE1, GLC7,
GLO2, HAL21, HAL22, HRT2, ILS1, INP51, INP52, INP54, ISC1, ISN1, KEM1, LIG1, LIP1, LIP10, LIP2, LIP3, LIP4, LIP5, LIP6, LIP7, LIP8, LIP9, LTP1, MIH1, MRE11,
MRPL3, MSU1, NAM2, OCA1, OCA6, PDE1, PDE2, PGA12, PHO100, PHO112, PHO113, PHO114, PHO13, PHO15, PHO8, PHO81, PIF1, PLB1, PLB2, PLB3, PLB4.5, PLB5, PLC1, PLC2, PLD1,
POL2, POL3, POP2, POP3, PPE1, PPG1, PPH21, PPH3, PPS1, PPT1, PPZ1, PSO2, PTC1, PTC2, PTC4, PTC5, PTC6, PTC7, PTC8, PTP1, PTP2, PTP3, RAD1, RAD10, RAD2,
RAT1, REX2, REX3, RHR2, RNH1, RNH35, RPR1, RRP6, SAC1, SAL6, SER2, SIT4, SIW14, SMP2, SOL3, SPO1, SPO11, SPO7, SRG1, SSD1, SSU72, TEP1, TES1, TES15, TGL99,
TPD3, TPS2, VAS1, VHR1, VIP1, YVH1

Identifier: GO:0016788
Synonyms: esterase activity
Parent terms: is a hydrolase activity
Child terms with annotated genes: single-stranded DNA endonuclease activity (6); ribonuclease MRP activity (3); exonuclease activity (33); sulfuric ester hydrolase activity (1); lipase activity (52); thiolester hydrolase activity (12); DNA endonuclease activity, producing 5'-phosphomonoesters (4); DNA endonuclease activity, producing 3'-phosphomonoesters (4); RNA endonuclease activity producing 5'-phosphomonoesters, hydrolytic mechanism (19); double-stranded RNA-specific ribonuclease activity (7); phosphoric ester hydrolase activity (124); flap endonuclease activity (4); carboxylic ester hydrolase activity (59)
